Relations of Homo sapiens DRICH1 in curated interaction databases, through Pathway Commons

DRICH1 interacts with CSNK1D (IntAct/BioGRID) [PMID 26186194, 32296183]; CSNK1E (IntAct/BioGRID) [PMID 26186194, 28514442, 33961781]; CSNK1G3 (IntAct/BioGRID) [PMID 32296183]; MYOZ2 (IntAct/BioGRID) [PMID 25416956]; PLK1 (IntAct/BioGRID) [PMID 26186194, 28514442]; RPL36AL (IntAct/BioGRID) [PMID 26186194, 28514442, 33961781]; SHFL (IntAct/BioGRID) [PMID 25416956, 32296183]; SRP14 (BioGRID) [PMID 26186194]; ZNF852 (IntAct/BioGRID) [PMID 28514442, 33961781].